Epidermal growth factor receptor variant III (EGFR vIII)
Therapeutic Target Database, clinical trial target

Gene: EGFR
Synonyms: ERBB1 variant III; ERBB variant III
Class: Kinase
EC number: EC 2.7.10.1
Function: Receptor tyrosine kinase binding ligands of the EGF family and activating several signaling cascades to convert extracellular cues into appropriate cellular responses. Known ligands include EGF, TGFA/TGF-alpha, AREG, epigen/EPGN, BTC/betacellulin, epiregulin/EREG and HBEGF/heparin-binding EGF. Ligand binding triggers receptor homo- and/or heterodimerization and autophosphorylation on key cytoplasmic residues. The phosphorylated receptor recruits adapter proteins like GRB2 which in turn activates complex downstream signaling cascades. Activates at least 4 major downstream signaling cascades including the RAS-RAF-MEK-ERK, PI3 kinase-AKT, PLCgamma-PKC and STATs modules. May also activate the NF-kappa-B signaling cascade. Also directly phosphorylates other proteins like RGS16, activating its GTPase activity and probably coupling the EGF receptor signaling to the G protein-coupled receptor signaling. Also phosphorylates MUC1 and increases its interaction with SRC and CTNNB1/beta-catenin. Plays a role in enhancing learning and memory performance (By similarity).

Drugs by highest clinical status
Phase 1/2: Anti-EGFRvIII CAR transduced PBL (car-t-cell-therapy); EGFRvIII CAR (modulator); Anti-EGFR V III CAR-T cells (car-t-cell-therapy)
Phase 1: EGFRvIII CAR T cells (car-t-cell-therapy); CAR-T cells targeting EGFRviii (car-t-cell-therapy); Anti-EGFRvIII CAR T cells (car-t-cell-therapy); CART-EGFRvIII T cells (car-t-cell-therapy); EGFRvIII-CARs (car-t-cell-therapy); CAR-T Cells targeting EGFRvIII (car-t-cell-therapy); RG6156; AMG 596; D2C7
